# ribosome biogenesis

Organism: Schizosaccharomyces pombe
Source: Gene Ontology annotations
Aspect: biological process
Evidence codes: IBA biological aspect of ancestor; IEA electronic annotation; IMP mutant phenotype; ISO sequence orthology; ISS sequence or structural similarity; NAS non-traceable author statement; TAS traceable author statement

A cellular process that results in the biosynthesis of constituent macromolecules, assembly, and arrangement of constituent parts of ribosome subunits; includes transport to the sites of protein synthesis.

Genes annotated directly (12):
- dbp7 (ATP-dependent RNA helicase Dbp7): involved in, IBA; IEA
- gar2 (nucleolin): involved in, IMP PMID:7596817
- naf1 (snoRNP assembly factor Naf1): involved in, IEA; IBA
- rix7 (AAA family ATPase Rix7): involved in, IBA
- rmt3 (ribosomal protein arginine N-methyltransferase Rmt3): involved in, IMP PMID:15175657
- rrb1 (WD repeat-containing protein Rrb1): involved in, IBA
- sdo1 (SBDS family ribosome maturation protein Sdo1): involved in, IEA; ISO
- set10 (ribosomal lysine methyltransferase Set10): involved in, NAS
- set11 (ribosomal protein lysine methyltransferase Set11): involved in, TAS PMID:18195021
- skb15 (p21-activated protein kinase inhibitor Skb15): involved in, IMP PMID:17308036
- SPOM_SPBC16C6.01C (lysine methyltransferase): involved in, ISO PMID:26801560
- urb2 (ribosome biogenesis protein Urb2): involved in, IBA

Genes annotated directly: involved in, IEA (23):
bms1, erb1, gar1, has1, hca4, imp3, mdn1, nan1, noc4, nop10, ppp1, rcl1, rpf1, rpf2, rpl8, rpp0, rrp3, rrs1, snu13, spb4, SPOM_SPAC1B9.03C, tsr1, ytm1

Genes annotated directly: involved in, ISO (13):
- noc12 (protein Noc12)
- ubi1 (ubiquitin-60S ribosomal protein L40 fusion protein)
- sqs2 (G-patch type RNA-binding protein)
- sks2 (ribosome-associated molecular chaperone Sks2)
- ria1 (GTPase Ria1)
- prh1 (ATP-dependent RNA helicase Prh1)
- ubi3 (ubiquitin-40S ribosomal protein S31 fusion protein)
- noc1 (ribosome biogenesis protein Noc1)
- SPOM_SPBC16H5.08C (ATP-binding cassette sub-family F protein)
- ubi2 (ubiquitin-60S ribosomal protein L40 fusion protein)
- ubi5 (ubiquitin-40S ribosomal protein S31 fusion protein)
- rps2601 (40S ribosomal protein eS26)
- tma20 (RNA-binding protein Tma20)

Genes annotated directly: involved in, ISS (6):
- nop8 (ribosome biogenesis protein Nop8)
- tma23 (ribosome biogenesis protein)
- yar1 (ribosome biogenesis protein Yar1)
- pxr1 (PINX1 family ribosome biogenesis protein)
- rtc3 (SBDS family protein Rtc3)
- mak5 (ATP-dependent RNA helicase Mak5)

Further genes annotated to more specific terms (272):
fal1, tsr402, dbp9, rsa1, rps1602, nup124, utp6, fap7, utp18, rrp14, rpl101, rpl2502, grc3, rpl3001, rps1902, ipi1, rrp12, pop23, pop6, pop8, rps7, wdr74, gep3, puf6, rpp21,
cti1, acl4, dis3, utp13, utp502, bmt2, nop12, trm401, rok1, fcf2, sgd1, rpp40, nup120, pwp2, rsa3, utp23, SPOM_SPBC1105.01, dhx37, pwp1, rix1, hrb1, sac32, nup155, rpl14, utp3,
hpm1, mra1, tsr401, rsa4, utp10, pno1, rpl2501, pop100, rpl502, slx9, rrp40, rpp1, utp8, tif6, nhp2, nop14, rei1, tif5, rcm1, rio2, mtg1, pus9, nup40, din1, pop5,
rrp45, nop4, tsr3, rpl1201, spb1, loc1, nop9, shq1, dhp1, sac3, rrp5, nop16, SPOM_SPBC17A3.06, utp11, nob1, rpl35A02, rrp42, SPOM_SPCC63.06, bfr2, rae1, nup146, mpp10, SPOM_SPBC215.06C, trm402, nat10,
dbp8, tif310, pop7, rrp16, noc3, nup82, dbp6, rnp24, mex67, rps2401, rpl102, bud23, mam33, rpl3702, rrp46, mrm202, rps13, nop58, lsm6, mtr4, las1, esf1, bud20, utp20, csl4,
rrp6, cbf5, nsp1, SPOM_SPAC8F11.04, wdr55, utp21, rrp43, utp7, rmp1, mtr3, mrt4, utp25, SPOM_SPAC630.06C, enp2, SPOM_SPAC3F10.16C, mtg2, syo2, bmt5, lcp5, nam9, ani1, tif471, rrp7, dbp2, faf1,
cgr1, nop56, SPOM_SPBC9B6.11C, utp14, pol5, SPOM_SPBC15D4.11C, hit1, rps21, snu66, rps001, noc202, cdh1, nip7, pop4, mrd1, mrm1, rpl1202, crb3, rps1401, mak16, nog1, nsa2, bud22, nup189, rpl501,
rex3, pus7, rrp36, arx1, rlp7, rps901, rpl35, rrp1402, noc201, rps1601, ddx27, eri1, rrp15, ptr1, nop2, nup85, grn1, kri1, SPOM_SPBC56F2.07C, rps2801, dhm1, dbp10, alb1, rrg9, rps1402,
nup44, imp4, ebp2, nop52, fyv7, rps27, spi1, rrp9, utp24, trm112, SPOM_SPCC613.08, utp15, SPOM_SPCC23B6.02C, rex1, nog2, prp43, SPOM_SPCC1827.05C, fib1, nmd3, rrp41, rpl3002, rps1201, nup107, rpl701, crm1,
utp22, rps902, utp5, rrp8, dip2, llp1, rps2802, nxt1, rio1, mrm2, esf2, rlp24, rps1901, rps2402, SPOM_SPBC4.02C, mtl1, cms1, mrh5, sqs1, efg1, rpl3703, rex4, sof1, tsr2, rex2,
rps1202, rpl35A01, urb1, sqt1, mis3, utp16, rli1, sda1, rps002, lto1, pac1, SPOM_SPBC365.04C, mpp6, bcd1, rrp17, utp4, dbp3, rrp4, enp1, SPOM_SPCC306.07C, brx1, ltv1

Identifier: GO:0042254
Synonyms: ribosome biogenesis and assembly
Parent terms: is a ribonucleoprotein complex biogenesis
Child terms with annotated genes: ribosomal subunit export from nucleus (32); rRNA processing (207); ribosome assembly (69); ribosomal large subunit biogenesis (96); ribosomal small subunit biogenesis (109)
